# endocytosis: increased (arginine)

Organism: Saccharomyces cerevisiae S288C
Source: Saccharomyces Genome Database phenotype annotations

Genes whose perturbation gives this phenotype (1):
- VSB1 (Vsb1p): null, classical genetics, pronounced arginine-elicited endocytosis of Can1p PMID:32776922

Parent terms: is a endocytosis: increased
